GO term: receptor-mediated endocytosis
Species: Drosophila melanogaster
Database: Gene Ontology annotations
Description: An endocytosis process in which cell surface receptors ensure specificity of transport. A specific receptor on the cell surface binds tightly to the extracellular macromolecule (the ligand) that it recognizes; the plasma-membrane region containing the receptor-ligand complex then undergoes endocytosis, forming a transport vesicle containing the receptor-ligand complex and excluding most other plasma-membrane proteins. Receptor-mediated endocytosis generally occurs via clathrin-coated pits and vesicles.
Identifier: GO:0006898
Synonyms: receptor mediated endocytosis
Parent terms: is a endocytosis; is a vesicle-mediated transport
Child terms with annotated genes: receptor internalization (11); clathrin-dependent endocytosis (25)
Aspect: biological process
Evidence codes: IBA biological aspect of ancestor; IDA direct assay; IEA electronic annotation; IEP expression pattern; IMP mutant phenotype

Genes annotated directly (15):
- Chc (Clathrin heavy chain): involved in, IMP PMID:17855388; IBA
- Dab (Disabled): involved in, IMP PMID:36071487
- dor (deep orange): involved in, IMP PMID:17855388
- emp (epithelial membrane protein): involved in, IMP (part of regulation of tube length, open tracheal system) PMID:37706489
- Hrs (Hepatocyte growth factor regulated tyrosine kinase substrate): involved in, IMP PMID:17855388
- lap (like-AP180): involved in, IDA PMID:9883738; IEA
- LpR1 (Lipophorin receptor 1): involved in, IEP PMID:19557185; IMP PMID:19557185; IDA PMID:36071487
- LpR2 (Lipophorin receptor 2): involved in, IDA PMID:36071487
- lqf (liquid facets): involved in, IMP PMID:19305132
- Rab5 (Rab5): involved in, IMP PMID:17855388
- Rlip (Ral interacting protein): involved in, IMP PMID:12775724; IBA
- Rme-8 (Receptor mediated endocytosis 8): involved in, IMP PMID:15051737; IBA
- shi (shibire): involved in, IEA
- TSG101 (Tumor susceptibility gene 101): involved in, IMP PMID:20841381
- Uba2 (Ubiquitin-like activating enzyme 2): involved in, IMP (has input dome) PMID:20841381

Genes annotated directly: involved in, IBA (4):
- Amnionless (amnionless)
- AP-1-2beta (Adaptor Protein complex 1/2, beta subunit)
- Cln3 (Cln3)
- mgl (Megalin)

Further genes annotated to more specific terms (27):
AP-2alpha AP-2mu AP-2sigma Arr1 Arr2 aux CG32683 CG8176 Clc comm Cubn Cubn2 Dap160 DCTN2-p50 EndoA EndoB fwe krz Lis-1 Nedd4 Rab7 Rala stnB Su(dx) Synj
Syt1 WASp
